# Autoinflammatory Syndrome

Organism: Homo sapiens
Source: Enrichr library DisGeNET
Set type: genes associated with a disease
Resource: https://www.disgenet.org

Genes (13):
- MEFV (MEFV innate immunity regulator, pyrin)
- NLRP3 (NLR family pyrin domain containing 3)
- IL1B (interleukin 1 beta)
- MVK (mevalonate kinase)
- ATN1 (atrophin 1)
- NLRP12 (NLR family pyrin domain containing 12)
- IL1RN (interleukin 1 receptor antagonist)
- TNFRSF1A (TNF receptor superfamily member 1A)
- CASP1 (caspase 1)
- NLRC4 (NLR family CARD domain containing 4)
- TNF (tumor necrosis factor)
- IFNG (interferon gamma)
- IL1A (interleukin 1 alpha)
